Set: Adenoid Cystic Carcinoma
Species: Homo sapiens
Database: Enrichr library DisGeNET
Set type: genes associated with a disease
Resource: https://www.disgenet.org

Genes (207):
TNFSF10, VEGFC, MYCN, ATRX, RUNX3, IDH1, REG4, NGF, IRX4, FOXP2, ADAM9, SOX10, GGTLC4P, MAML3, S100B, SOX2, XRCC4, DTX4, MAPK3, CREBBP, NCAM1, CTNNB1, RPE65, SETD2, ERBB2,
MYBL1, CDKN2A, ARID4B, FBXW7, TOP2A, CNTN6, MIER2, SKA1, EN1, AQP1, WNT5B, ADAM10, SERPINF1, TP53, INSRR, PYGB, KIT, SRCAP, FGFR4, VCAN, NFIB, UVRAG, LGALS3, GGT2P, IL17RD,
NTRK3, KRT15, ARHGAP24, CYLD, PCSK1N, ERBIN, CCND1, S100A1, TLK1, EPHB2, KDM6A, MGA, ISYNA1, GINS2, ITGB4, NOTCH1, DTL, GAS6, CDK2, DKK2, CENPF, MTOR, ARID5B, MAGI1, BRCA1,
CD44, TXN, ICAM5, MAPK1, AQP5, PIN1, NETO2, ASIC1, KAT6A, ATM, LMNA, BCOR, PRKDC, JAK3, ESPL1, XAGE1A, MDM2, MIR181A2, TFE3, SF3B1, MARK2, MYCBP, FGF16, MLC1, MMP2,
FAT1, MIB1, JAG1, CDH5, KRAS, CIP2A, PPM1D, SKP2, MAGI2, EGFR, IGFBP2, NOS2, PIK3CA, MARCKS, BRD1, CCN1, MIR582, MTUS1, MYB, FOXO3, H2AC16, PROM1, TBX1, MMP7, HIF1A,
TP63, STAG3L1, ACCS, GGTLC3, RBFOX2, HOMER3, SFN, RASSF1, SBSN, ARID1A, FN1, KANSL1, CDH1, PCNA, MIF, EFHD1, GUCY1A1, BCL2A1, ST3GAL4, TYMS, BCL11A, FGF2, NTRK1, GGTLC5P, MORF4L1,
H1-4, MMP9, SDC2, MIR320A, JMJD1C, FANCA, MIR17HG, SNAI1, EREG, ASPM, GAS2, ID1, HSPG2, MMP15, SDC1, KMT2C, SMARCA2, SOX4, EP300, SOX11, BSG, GPC3, MFN2, CKAP4, PTEN,
NSD1, BCORL1, ZIM2, HRAS, CMTR2, MYB-AS1, ENG, SON, KRT5, SPN, TGFB1, KDM6B, USP22, AQP3, MAP2K2, ALCAM, SMARCE1, SLC24A3, NFKB1, MKI67, CXCR4, ACACB, CTSD, TP73, UHRF1,
DAPK1, PA2G4, SRY, RAD52, NOS1, SMC1A, PDZK1
